Aseptic Necrosis of Bone
Homo sapiens, Enrichr library DisGeNET

Set type: genes associated with a disease
Resource: https://www.disgenet.org

Genes (11):
SCARB2, EXT2, MMP2, HBB, COL2A1, CLCN7, GBA1, CA2, SH3PXD2B, PTPN11, EXT1
